# nucleotide-sugar transmembrane transport

Organism: Saccharomyces cerevisiae S288C
Source: Gene Ontology annotations
Aspect: biological process
Evidence codes: ISS sequence or structural similarity

The directed movement of nucleotide-sugars into, out of or within a cell, or between cells, by means of some agent such as a transporter or pore. Nucleotide-sugars are any nucleotide in which the distal phosphoric residue of a nucleoside 5'-diphosphate is in glycosidic linkage with a monosaccharide or monosaccharide derivative.

Genes annotated directly (1):
- YMD8 (Ymd8p): involved in, ISS PMID:9395539

Further genes annotated to more specific terms (4):
HUT1, HVG1, VRG4, YEA4

Identifier: GO:0015780
Parent terms: is a organophosphate ester transport; is a nucleobase-containing compound transport; is a transmembrane transport; is a carbohydrate derivative transport
Child terms with annotated genes: purine nucleotide-sugar transmembrane transport (2); pyrimidine nucleotide-sugar transmembrane transport (3)
